Organism: Homo sapiens
Source: Enrichr library Achilles fitness
Set type: genes whose shRNA knockdown changes the fitness of a cancer cell line more than in other lines
Resource: http://www.broadinstitute.org/achilles

Fitness increased (186):
ABCC11, ABCC13, ACSL4, ADAMTS1, ADAMTSL4, ADGRE1, ADPRHL1, AGPAT2, ALDH1A3, AMDHD1, ANKEF1, APOO, ATP1A3, ATXN7, BAG6, BIRC8, BLOC1S5-TXNDC5, BPY2, BPY2B, BPY2C, BRSK2, BRWD1, BST1, CABP1, CAMKV,
CBR3, CCL21, CCL25, CD72, CDC37, CENPF, CHST12, CIC, CIRSR, CLCA4, CLCN1, CLDN14, CRADD, CSTB, CUL5, DGKA, DGKH, EFEMP1, EFHB, EHBP1, ENAM, EPB41, EPCAM, EPS15L1, ERI1,
FBXL20, FER, FRAT1, FXYD7, GALNT6, GNAT1, GPR143, GPR174, GRHL2, GUK1, HOXA10, HSDL2, HTR2B, IKBKG, IMPG2, INSRR, ITGA3, KAT2B, KCNK10, KIF5A, KIR2DS4, KRT12, KRT13, KRT19, LIMD1,
LMNA, LMO7, LRP3, LY75, LZIC, MDK, MICU1, MKRN1, MSMO1, MTRR, MYO18A, NLK, NME4, NQO1, NR5A1, NRP2, NUDT10, NUDT11, OLFM1, OR1N2, OR1S1, OR1S2, OR51F2, PAQR6, PDE6G,
PHACTR3, PIK3CD, PIK3R1, PIN1, PIN1P1, PLK2, PLXNA1, PLXNA4, PNP, PPIH, PPP2R5A, PRDX6, PRICKLE4, PRKAB2, PRKAR1A, PTGS2, PTPRF, QSOX1, RAB17, RAB19, RAB23, RARB, RASGEF1C, RBP2, RCSD1,
RFC1, RGS18, RNF130, RNF149, RNF7, ROCK2, RSPRY1, SAFB, SCD, SCN1B, SERPINA12, SGCB, SHLD2, SHLD2P1, SHLD2P3, SKA2, SLC25A27, SLC25A4, SLC26A6, SLC37A2, SLC71A2, SLITRK4, SLX1A-SULT1A3, SLX1B-SULT1A4, SMPDL3B,
SSBP4, ST13, STIL, STK32A, STX4, SULT1A3, SULT1A4, SYT10, TAS1R2, TEC, TECTA, TFCP2L1, TNFRSF17, TNFSF12, TNK2, TPO, TRIM36, TSC22D3, TXNDC5, UBAP2, UBL4B, UGCG, UGT2B28, ULBP1, ULBP3,
USP34, USP40, VPS28, WNT10B, YME1L1, ZMYM1, ZNF208, ZNF236, ZNF573, ZRANB1, ZSCAN5A

Fitness decreased (254):
ABCB7, ABL2, ACOT2, ACSS1, ACTR2, ACTRT3, AHCYL1, ALDH1B1, ALDOA, ANKRD20A9P, AP1S3, AP2M1, AP2S1, ARCN1, ARHGEF39, ARPC2, ARPIN-AP3S2, ASNS, ATP6V1B2, B3GNT5, BIRC5, BOLA3-DT, BST2, BUB1B, C1QBP,
CAB39, CACNA2D3, CALML5, CASP8AP2, CCNK, CDC40, CDK9, CHEK1, CHEK2, CHEK2P2, CHRNB2, CKAP5, COPA, COPB2, COPS8, CRK, CSE1L, CSF3, CTNNBL1, CTR9, CUL3, CYP20A1, DAG1, DCST1, DDB1,
DDX51, DDX52, DGKE, DHX38, DLX1, DLX3, DR1, E2F3, EBNA1BP2, EGLN1, EGLN2, EIF2B3, EIF2B5, EIF2S2, EIF4A3, EIF4E, ELAVL1, ELL, ENTPD3, ERCC2, FANCD2, FCGR2A, FRK, FUBP1, FUS,
FXN, GALNT13, GATAD1, GBA1, GCLM, GLRX2, GNG7, GPS1, GTF2A2, GTF2H5, GTPBP4, GUSBP15, GUSBP2, GUSBP3, GUSBP4, GUSBP9, H2AB1, H2AB3, H3C11, H4C11, H4C12, HES6, HTT, IFNA13, KAT8,
KATNB1, KIF20A, LEO1, LOC100653061, LOC442028, LONP1, LUC7L2, LYRM7, MAD2L1, MASTL, MCM2, MDC1, METAP2, MFNG, MMP13, MTREX, MYL7, NAA10, NAA15, NCBP2, NEK2, NFKBIA, NR2E1, NSMCE1, NUCB1,
NUP205, NUP214, NUP54, NUP58, NUP93, NUP98, NUTF2, NXF1, OGT, OIP5, OR2T33, OR2T8, OTX2, PAFAH1B1, PAX8, PCDHGA11, PHF23, PI4KA, PI4KAP1, PI4KAP2, POLE, POLE2, POLR2A, POLR2C, POLR2E,
POLR2F, POLR2K, PPIA, PPP1R2, PPP2CA, PPRC1, PRDM2, PRKCE, PRKCQ, PRPF31, PRR11, PSMA4, PSMA7, PSMB1, PSMB3, PSMD12, PSMD3, PSMF1, PTPN11, PXMP4, RAB29, RAB31, RAB34, RAB3B, RAC1,
RAD17, RAN, RANBP1, RAPGEF1, RAX2, RBBP5, RBX1, RFC2, RNF168, RNF40, RPA2, RPAP1, RPL22, RPL34, RPS25, RRM2, SALL1, SEC23A, SEPTIN14, SF3A3, SF3B3, SIRPA, SLC14A1, SLC7A1, SMA4,
SMARCA4, SMARCB1, SMU1, SNRPA, SNRPB, SNRPB2, SNRPD1, SNW1, SPINK1, SPN, SRCAP, SRP19, SRSF7, STAT3, SUB1, SUPT16H, SUPT6H, SYNCRIP, TAF8, TCF20, TFG, TFRC, THOC6, TIGAR, TIPE1,
TNFRSF9, TOP2A, TOPBP1, TRAF3IP2, TRAFD1, TREML2, TRIP11, TRMT9B, TSC22D2, UBC, UBE2L3, UGT1A1, URI1, USP18, USP9X, UTP4, VCP, VPS11, VTI1A, WEE1, WNK1, WWTR1, XIAP, XPOT, ZBTB8A,
ZC3H18, ZFP14, ZNF197, ZNF79

Gene set: COV362-ovary
